positive regulation of endothelial cell-matrix adhesion via fibronectin (GO:1904906)
Homo sapiens, miEAA, GO Annotations indirect mature

microRNAs (71):
hsa-miR-10a-5p, hsa-miR-10b-5p, hsa-miR-122-3p, hsa-miR-124-3p, hsa-miR-1245b-3p, hsa-miR-1285-3p, hsa-miR-1288-5p, hsa-miR-1292-3p, hsa-miR-1295b-5p, hsa-miR-1304-5p, hsa-miR-132-3p, hsa-miR-141-3p, hsa-miR-1912-3p, hsa-miR-196a-3p, hsa-miR-200a-3p, hsa-miR-200b-3p, hsa-miR-200c-3p, hsa-miR-24-3p, hsa-miR-2467-5p, hsa-miR-26b-5p, hsa-miR-29a-3p, hsa-miR-3176, hsa-miR-3187-5p, hsa-miR-3188, hsa-miR-3190-5p,
hsa-miR-339-5p, hsa-miR-346, hsa-miR-34a-5p, hsa-miR-3915, hsa-miR-3922-3p, hsa-miR-3928-3p, hsa-miR-3975, hsa-miR-423-5p, hsa-miR-4252, hsa-miR-429, hsa-miR-4421, hsa-miR-449a, hsa-miR-4648, hsa-miR-4654, hsa-miR-4683, hsa-miR-4725-5p, hsa-miR-4769-5p, hsa-miR-4793-3p, hsa-miR-485-5p, hsa-miR-508-5p, hsa-miR-5087, hsa-miR-514a-5p, hsa-miR-5189-5p, hsa-miR-541-3p, hsa-miR-5692a,
hsa-miR-5699-3p, hsa-miR-587, hsa-miR-6089, hsa-miR-612, hsa-miR-6134, hsa-miR-6512-3p, hsa-miR-654-5p, hsa-miR-661, hsa-miR-6720-5p, hsa-miR-6721-5p, hsa-miR-6735-3p, hsa-miR-6765-5p, hsa-miR-6849-3p, hsa-miR-6860, hsa-miR-6884-5p, hsa-miR-6888-5p, hsa-miR-766-3p, hsa-miR-7703, hsa-miR-8068, hsa-miR-8069, hsa-miR-939-3p
